Organism: Homo sapiens
Source: Enrichr library GeDiPNet 2023
Set type: genes associated with a disease
Resource: http://gedipnet.bicnirrh.res.in/

Genes (23):
COQ2, KIF1A, NGLY1, FUCA1, NTRK1, PERP, NGF, NFKBIA, ALPK1, EDARADD, BCS1L, EDAR, SCN9A, TP63, MBTPS2, WNK1, EDA, ITPR2, ERCC6, TRPV3, ERCC8, SPTLC2, RETREG1

Gene set: Anhidrosis
